# G42962KI

Organism: Homo sapiens
Source: Enrichr library GlyGen Glycosylated Proteins 2022
Set type: proteins carrying a glycan
Resource: https://www.glygen.org/

Genes (35):
AGT, AHSG, APOB, AZGP1, BTN1A1, CD14, CD36, CHRDL2, CLU, CP, CSN1S1, DSC2, FGB, HP, HPX, ITIH4, JCHAIN, LGALS3BP, LRG1, LTF, MFGE8, MRC1, NBL1, PIGR, PPT1,
PTPRK, QSOX1, SERPINA1, SERPINA3, SOSTDC1, TIMP1, TNC, TNFRSF11B, TNFSF13, VTN
